microRNA set: mir-204
Species: Homo sapiens
Database: miEAA, miRBase Family precursor

microRNAs (2):
- hsa-mir-204
- hsa-mir-211
